Organism: Caenorhabditis elegans
Source: WormEnrichr library Coexpression Predicted GO Biological Process 2018
Set type: genes predicted for the term from their co-expression with genes already linked to it

Genes (200):
abi-1 acly-2 aka-1 ani-1 ani-2 ani-3 apc-1 apc-17 ari-1.4 aspm-1 athp-2 atl-1 C17G10.1 catp-6 cdc-25.1 cdc-48.1 cdc-48.2 cdk-11.1 cec-10 ced-3 cgh-1 chl-1 cin-4 cku-70 clk-2
coh-3 coh-4 cpb-1 cpb-3 cpg-1 crml-1 cye-1 cyp-31A2 cyp-31A3 czw-1 daz-1 disl-2 dna-2 dog-1 drp-1 ect-2 eel-1 efa-6 egg-4 egg-5 egl-45 ego-1 elli-1 exo-1 F22G12.4
F25G6.9 F26F2.7 F44E7.4 F52C6.3 fbf-1 fbf-2 gex-3 gfat-2 gla-3 gld-1 gld-3 glh-2 glp-1 gon-4 gpa-16 hcp-1 hcp-2 hcp-4 him-1 him-17 him-3 him-6 hira-1 hmg-12 hop-1
hpo-9 hrde-1 htp-3 icp-1 ima-1 ima-2 imb-3 immt-2 ints-1 ints-2 inx-22 ipla-3 isw-1 K12D12.5 kca-1 klp-19 let-99 lex-1 mel-28 met-2 mex-1 mre-11 mrp-4 mrp-7 msh-2
msh-5 msh-6 mut-14 mut-7 natc-1 nfx-1 nmy-2 nop-1 nos-1 nos-3 npp-10 npp-14 npp-15 npp-16 npp-21 npp-3 npp-6 npp-9 ntl-2.2 ocrl-1 orc-1 par-4 parg-1 pash-1 pgap-1
plk-2 pms-2 pold-1 pole-1 polh-1 polq-1 ppw-1 prde-1 prg-1 psme-4 ptr-2 puf-3 puf-5 puf-8 R05D3.12 rcor-1 rga-3 rict-1 rme-2 rnp-8 rod-1 rpn-1 rpn-2 rpn-5 rrf-3
rsa-2 rtel-1 sart-3 scc-1 scc-2 sdha-2 sep-1 sin-3 sinh-1 smc-4 smg-8 smgl-2 snpc-1.2 spd-1 spd-2 spd-5 sqv-5 srgp-1 such-1 sun-1 T05H10.1 T12C9.7 tat-3 tbc-2 tbcd-1
tim-1 top-3A tpp-2 uba-1 uba-2 ubr-5 ufd-3 usip-1 usp28 vha-7 vps-16 vps-18 wago-4 wee-1.3 wrn-1 xpb-1 xpc-1 xpf-1 Y57A10A.31 zif-1 zipt-7.1 ZK973.1 zwl-1 zyg-11 zyg-9

Set: positive regulation of DNA recombination (GO:0045911)
